# gait complex

Organism: Homo sapiens
Source: Harmonizome dataset GO Cellular Component Annotations 2015
Set type: cellular component

A protein complex which mediates interferon-gamma-induced transcript-selective translation inhibition in inflammation processes. The complex binds to stem loop-containing GAIT elements in the 3'-UTR of diverse inflammatory mRNAs and suppresses their translation by blocking the recruitment of the 43S ribosomal complex to m7G cap-bound eIF4G. In humans it includes RPL13A, EPRS, SYNCRIP and GAPDH; mouse complexes lack SYNCRIP. (Gene Ontology, GO_0097452)

Genes (4):
- EPRS1 (glutamyl-prolyl-tRNA synthetase 1)
- GAPDH (glyceraldehyde-3-phosphate dehydrogenase)
- RPL13A (ribosomal protein L13a)
- SYNCRIP (synaptotagmin binding cytoplasmic RNA interacting protein)

Link: http://amigo.geneontology.org/amigo/term/GO:0097452
